# HOXA-AS2

Organism: Homo sapiens
Source: Enrichr library lncHUB lncRNA Co-Expression
Set type: genes whose expression correlates most with the named gene across public RNA-seq samples
Resource: https://amp.pharm.mssm.edu/lnchub/

Genes (100):
TINAGL1, CDH6, ANKS3, HOGA1, CNDP2, TPK1, SULT1C4, HOXA4, ACADVL, TNFSF13, CLTRN, PILRB, MSH5-SAPCD1, KCP, PGGHG, SLC22A5, DOK4, AMN, SLC3A1, SLITRK4, CYREN, SMTNL2, PJVK, NHERF4, METTL27,
BIVM, PDZK1, HOXA2, ANXA11, IMPA2, CREB5, LPIN3, TRIM38, FLOT2, TMEM139, CTSC, HOXA7, RBPMS, KIF12, HNF1B, MACC1, HOXA9, PKHD1, HCFC1R1, TSPAN33, POU3F3, WDR91, ZNF320, HOXA6, ITM2B,
PRKAB1, NIT2, PKD2, CDK10, LAMB1, TNFSF12-TNFSF13, PTH2R, DYNC2LI1, SEC14L6, SPMIP1, CYS1, BICDL1, CLCN5, PAPLN, CCDC198, MYO15B, GALNT14, GALNT11, GLIS2, TMEM140, BICC1, COQ9, PLEKHH2, HOXA3, HOXA10,
TRABD2B, KANSL1L, LYG1, PDZK1IP1, PAX2, HOXA5, IRF5, TTLL3, FXYD2, RHEX, STAT6, ITGB8, SLCO4C1, FLRT3, SAPCD1, GSTK1, RDH13, TMEM176A, EPS8L2, SKAP2, OCIAD2, ZNF83, ENKD1, RNF207, LRRN4
